Cell type: B cell, Stomach
Species: Homo sapiens
Database: CellMarker 2.0
Cell Ontology: CL:0000236
Papers: Tumor Immune Microenvironment and Chemosensitivity Signature for Predicting Response to Chemotherapy in Gastric Cancer. Cancer immunology research 2019 (PMID 31615816)
Tissue: Stomach
Condition: normal

Marker genes (1):
- MS4A1 (membrane spanning 4-domains A1): reported as CD20; experiment (PMID 31615816)
